# meningioma

Organism: Mus musculus
Source: Alliance of Genome Resources disease annotations
Evidence codes: IEA electronic annotation

A central nervous system cancer that are manifested in the central nervous system and arise from the arachnoid cap cells of the arachnoid villi in the meninges.

Associated genes (17):
- Akp3 (alkaline phosphatase 3, intestine, not Mn requiring): implicated via orthology, IEA based on PHO8 (Sce)
- Alpi (alkaline phosphatase, intestinal): implicated via orthology, IEA based on PHO8 (Sce)
- Alpl (alkaline phosphatase, liver/bone/kidney): implicated via orthology, IEA based on PHO8 (Sce)
- Alppl2 (alkaline phosphatase, placental-like 2): implicated via orthology, IEA based on PHO8 (Sce)
- Arhgap28 (Rho GTPase activating protein 28): marker via orthology, IEA based on ARHGAP28 (Hsa)
- Epb41l3 (erythrocyte membrane protein band 4.1 like 3): marker via orthology, IEA based on EPB41L3 (Hsa)
- Gstm5 (glutathione S-transferase, mu 5): implicated via orthology, IEA based on GSTM3 (Hsa)
- Hgf (hepatocyte growth factor): marker via orthology, IEA based on HGF (Hsa)
- Kmt2d (lysine (K)-specific methyltransferase 2D): marker via orthology, IEA based on KMT2D (Hsa)
- Mn1 (Mn1 proto-oncogene, transcriptional regulator): implicated via orthology, IEA based on MN1 (Hsa)
- Mtrr (5-methyltetrahydrofolate-homocysteine methyltransferase reductase): implicated via orthology, IEA based on MTRR (Hsa)
- Nf2 (neurofibromin 2): implicated via orthology, IEA based on NF2 (Hsa)
- Smarcb1 (SWI/SNF related BAF chromatin remodeling complex subunit B1): implicated via orthology, IEA based on SMARCB1 (Hsa)
- Smarce1 (SWI/SNF related BAF chromatin remodeling complex subunit E1): implicated via orthology, IEA based on SMARCE1 (Hsa)
- Spon2 (spondin 2, extracellular matrix protein): marker via orthology, IEA based on SPON2 (Hsa)
- Xrcc1 (X-ray repair complementing 1): implicated via orthology, IEA based on XRCC1 (Hsa)
- Xrcc3 (X-ray repair complementing 3): implicated via orthology, IEA based on XRCC3 (Hsa)

Further genes annotated to more specific terms (4):
- Pdgfb (platelet derived growth factor subunit B)
- Pten (phosphatase and tensin homolog)
- Sufu (SUFU negative regulator of hedgehog signaling)
- Trp53 (transformation related protein 53)

Identifier: DOID:3565
Synonyms: meningiomas; meningiomatoses; meningiomatosis; meningothelial cell tumor; multiple meningioma; multiple meningiomas
Parent terms: is a central nervous system cancer; is a Nerve Tissue Neoplasms; is a Vascular Tissue Neoplasms; is a Meningeal Neoplasms
Child terms with annotated genes: familial meningioma (6); meninges sarcoma (1)
